PC(16:1(9Z)/22:0)
Homo sapiens, Harmonizome dataset HMDB Metabolites of Enzymes

Link: http://www.hmdb.ca/metabolites/HMDB08018
Set type: metabolite
Association: protein-metabolite associations by manual literature curation
Measurement: association by literature curation

Genes (77):
- PLA2G2F (phospholipase A2 group IIF)
- LRAT (lecithin retinol acyltransferase)
- ATP10B (ATPase phospholipid transporting 10B (putative))
- PLTP (phospholipid transfer protein)
- LCAT (lecithin-cholesterol acyltransferase)
- CHPT1 (choline phosphotransferase 1)
- PLA2G15 (phospholipase A2 group XV)
- ATP10A (ATPase phospholipid transporting 10A (putative))
- PLA2G4A (phospholipase A2 group IVA)
- PLB1 (phospholipase B1)
- PLSCR5 (phospholipid scramblase family member 5)
- PITPNB (phosphatidylinositol transfer protein beta)
- LPCAT3 (lysophosphatidylcholine acyltransferase 3)
- PLA2G2A (phospholipase A2 group IIA)
- PLA2G1B (phospholipase A2 group IB)
- PLD3 (phospholipase D family member 3)
- PLA2G4C (phospholipase A2 group IVC)
- SGMS1 (sphingomyelin synthase 1)
- PLA2G2C (phospholipase A2 group IIC)
- PITPNA (phosphatidylinositol transfer protein alpha)
- PLA2G10 (phospholipase A2 group X)
- PITPNM1 (phosphatidylinositol transfer protein membrane associated 1)
- LYPLA2 (lysophospholipase 2)
- PLA2G4F (phospholipase A2 group IVF)
- CLC (Charcot-Leyden crystal galectin)
- PTDSS1 (phosphatidylserine synthase 1)
- ATP8B2 (ATPase phospholipid transporting 8B2)
- PLA2G4B (phospholipase A2 group IVB)
- PLSCR1 (phospholipid scramblase 1)
- SCGB1A1 (secretoglobin family 1A member 1)
- PLA2G12A (phospholipase A2 group XIIA)
- PLSCR4 (phospholipid scramblase 4)
- PLA2G4E (phospholipase A2 group IVE)
- ATP8B3 (ATPase phospholipid transporting 8B3)
- ARFGAP1 (ARF GTPase activating protein 1)
- PLSCR3 (phospholipid scramblase 3)
- PEBP4 (phosphatidylethanolamine binding protein 4)
- CHKA (choline kinase alpha)
- ATP8B4 (ATPase phospholipid transporting 8B4 (putative))
- BDH1 (3-hydroxybutyrate dehydrogenase 1)
- ATP10D (ATPase phospholipid transporting 10D (putative))
- ATP9A (ATPase phospholipid transporting 9A)
- ATP11B (ATPase phospholipid transporting 11B (putative))
- PCYT1B (phosphate cytidylyltransferase 1B, choline)
- PITPNM3 (PITPNM family member 3)
- PLA2G3 (phospholipase A2 group III)
- PLSCR2 (phospholipid scramblase 2)
- PNPLA6 (patatin like domain 6, lysophospholipase)
- MOGAT2 (monoacylglycerol O-acyltransferase 2)
- LPCAT1 (lysophosphatidylcholine acyltransferase 1)
- ABCB4 (ATP binding cassette subfamily B member 4)
- PCTP (phosphatidylcholine transfer protein)
- ATP8A2 (ATPase phospholipid transporting 8A2)
- PLCD3 (phospholipase C delta 3)
- CEPT1 (choline/ethanolamine phosphotransferase 1)
- LYPLA1 (lysophospholipase 1)
- ATP8A1 (ATPase phospholipid transporting 8A1)
- PLD2 (phospholipase D2)
- PITPNM2 (phosphatidylinositol transfer protein membrane associated 2)
- ATP8B1 (ATPase phospholipid transporting 8B1)
- PLD4 (phospholipase D family member 4)
- PLD6 (phospholipase D family member 6)
- PLD1 (phospholipase D1)
- ATP11A (ATPase phospholipid transporting 11A)
- ATP11C (ATPase phospholipid transporting 11C (ATP11C blood group))
- PEBP1 (phosphatidylethanolamine binding protein 1)
- SGMS2 (sphingomyelin synthase 2)
- PLA2G4D (phospholipase A2 group IVD)
- PLA2G12B (phospholipase A2 group XIIB)
- PLA2G2D (phospholipase A2 group IID)
- LPCAT2 (lysophosphatidylcholine acyltransferase 2)
- PLA2G2E (phospholipase A2 group IIE)
- PCYT1A (phosphate cytidylyltransferase 1A, choline)
- APOA5 (apolipoprotein A5)
- PLA2G6 (phospholipase A2 group VI)
- PEMT (phosphatidylethanolamine N-methyltransferase)
- PLA2G5 (phospholipase A2 group V)
